microRNA set: RYR3
Species: Homo sapiens
Database: miEAA, miRTarBase mature

microRNAs (3):
hsa-miR-26b-5p, hsa-miR-124-3p, hsa-miR-367-5p
